cornea plana
Mus musculus, Rat Genome Database disease ontology annotations

A corneal disease that is characterized by a flat cornea where the radius of curvature is less than 43 D.

Identifier: DOID:0060287
Synonyms: flat cornea
Parent terms: is a corneal disease
Child terms with annotated genes: Cornea Plana 2 (1)
Evidence codes: IAGP association of genotype and phenotype

Genes annotated directly (1):
- Kera (keratocan): IAGP from MouseDO
